# AR (androgen receptor)

Organism: Homo sapiens
Source: ChEA3, GTEx co-expression library
Content: the 300 genes whose expression follows the factor's most closely across GTEx samples

Co-expressed genes (300):
F10 RNASE4 ACOX2 FBXO17 ESR1 HNMT TMEM220 SLC38A4 ADRA1A ACSM5 FMO4 SCP2 POFUT1 ACADSB SERPINF1 ANG TSKU CNTLN MASP1 FAH ADI1 XYLB TMEM220-AS1 ATP11C EHHADH
AGMO HISLA AADAT SLC2A4RG AZGP1P1 GYS2 GGCX HSD11B1 FMO3 HAO1 ANGPTL3 F7 F13B ABCG8 F9 RDH16 DMGDH CFHR2 RBP4 SLC2A2 SERPIND1 PON1 KNG1 AKR1C4 HAAO
PCYOX1 ITIH1 SMLR1 PLGLA PROC SERPINF2 ENPP1 FKBP7 KLHL20 ADH6 OSR2 HSD17B6 ADGRA2 SLC22A9 CYP8B1 AGXT SERPINC1 MAT1A CYP2C9 NR1I3 SLC22A25 LINC02428 APOH PLG SIGMAR1
ABCG5 SLC27A5 NIT2 MGMT APOC4 MBL2 BHMT2 C8A AFM SLC22A1 C3P1 LINC02499 ACOT12 C5 STEAP3 DPYS ALDH8A1 TTPA SLC10A1 AKR1D1 ITIH2 HRG CFHR4 CYP2E1 LRP6
LINC01018 SLCO1B1 PAH SLC22A7 TMEM200B KLKB1 SPRYD4 LINC02027 TDO2 A1BG MASP2 GHR GBP7 CYP2C8 ADH1A UGT2B4 PON3 CPB2 SLCO1B3 APOA5 TFR2 GCGR MMUT LIPC ECHDC2
C8B HAO2 LINC01831 RTP3 LBX2 F2 GLYATL1 APCS NAT2 TTC36 APOM VKORC1 ACSM2B SLC2A10 PIPOX CFHR3 ADH4 LPA VTN BAAT NPC1L1 ACSM2A CYP2D6 CFHR1 HABP2
SHLD2P1 C9 CYP4A22 POGLUT3 C6 SAA4 CPS1 AMBP SERPINA6 SPP2 CYP4A11 PGLYRP2 ACSS3 UROC1 ABCB11 UGT2B10 FAM99B FYB2 F11 H6PD ABCC6 APOF HNF4A-AS1 C8orf82 F12
CES1 GLYCTK AHSG MTHFD1 C1R GCKR SLC25A47 ABCB4 DNAJC25 APOA2 OTC DCXR HPX CYP4F2 EDNRA SERPINA7 HGFAC DNAJC5 UPB1 PEMT ABCC2 APOC2 FETUB COLEC10 ABCC6P1
LCAT ITIH4 A1CF SHMT1 ALB TMPRSS6 ASGR1 HSD17B13 HPD GLYAT SERPINA11 LINC02037 LPAL2 TAT TIGD2 PROZ AFP CFHR5 TPRG1-AS1 MLXIPL CLDN14 LINC02484 CPN2 ORM2 HMGCL
SLC17A2 C8G SLC35D1 ISLR ITIH3 LECT2 LRRC3 GC SMO DHRS4-AS1 CYP2A6 KDM8 LINC01558 EXOC3L4 SETMAR FUOM GDF7 APOC3 INHBC GRHPR IGFALS ARID3C RUBCN GLTPD2 WWC2-AS2
ASGR2 DHTKD1 ZNF684 AMDHD1 CFI FTCD CYP27A1 CHST14 SLC28A1 PROS1 CA5A SETD7 HULC MTARC2 ABCC9 PECR PNPLA3 MST1 L3HYPDH ZFX C4BPB HPR HIBADH SERPINA10 PLA2G12B
ATF5 SUOX LINC00939 PFKFB1 DBH-AS1 STK3 DECR2 ARNT THPO USH2A HP OLFML3 PRRX1 CKMT2-AS1 GCDH PLEKHB2 MMACHC NAGS GNE NADK2 CYP2D7 CYP39A1 CD276 SLCO1B7 MOGAT1
